Organism: Danio rerio
Source: FishEnrichr library GO Biological Process 2018
Set type: genes annotated to a Gene Ontology biological process

Genes (9):
casp3a, casp9, mapk14a, pard3ab, pard6gb, pik3ca, pik3cd, plxna3, robo2

Gene set: regulation of collateral sprouting in absence of injury (GO:0048696)
